COQ2
Homo sapiens, Harmonizome dataset Pathway Commons Protein-Protein Interactions

coenzyme Q2 4-hydroxybenzoate polyprenyltransferase. This gene encodes an enzyme that functions in the final steps in the biosynthesis of CoQ (ubiquinone), a redox carrier in the mitochondrial respiratory chain and a lipid-soluble antioxidant. This enzyme, which is part of the coenzyme Q10 pathway, catalyzes the prenylation of parahydroxybenzoate with an all-trans polyprenyl group. Mutations in this gene cause coenzyme Q10 deficiency, a mitochondrial encephalomyopathy, and also COQ2 nephropathy, an inherited form of mitochondriopathy with primary renal involvement. [provided by RefSeq, Oct 2009] (NCBI Entrez Gene Database, 27235)

Link: http://www.ncbi.nlm.nih.gov/gene/27235
Set type: interacting protein
Association: protein-protein associations from low-throughput or high-throughput protein-protein interaction data
Measurement: association by data aggregation

Genes (4):
PMPCB, PMPCA, NRF1, UBC
